RP11-312A15.3
Homo sapiens, miEAA, NPInter mature

microRNAs (2):
hsa-miR-370-3p hsa-miR-668-3p
